Organism: Canis lupus familiaris
Source: Gene Ontology annotations
Aspect: biological process
Evidence codes: IEA electronic annotation

Genes annotated directly (2):
- MCL1 (MCL1 apoptosis regulator, BCL2 family member): involved in, IEA
- FBXW7 (F-box and WD repeat domain containing 7): involved in, IEA

GO term: positive regulation of oxidative stress-induced neuron intrinsic apoptotic signaling pathway
Any process that activates or increases the frequency, rate or extent of oxidative stress-induced neuron intrinsic apoptotic signaling pathway.
Identifier: GO:1903378
Synonyms: positive regulation of neuron intrinsic apoptotic signaling pathway in response to oxidative stress; up regulation of neuron intrinsic apoptotic signaling pathway in response to oxidative stress; up-regulation of neuron intrinsic apoptotic signaling pathway in response to oxidative stress; upregulation of neuron intrinsic apoptotic signaling pathway in response to oxidative stress
Parent terms: is a positive regulation of neuron apoptotic process; is a positive regulation of oxidative stress-induced intrinsic apoptotic signaling pathway; is a regulation of oxidative stress-induced neuron intrinsic apoptotic signaling pathway
Regulates: positively regulates neuron intrinsic apoptotic signaling pathway in response to oxidative stress
